# GO0045672 positive regulation of osteoclast differentiation

Organism: Mus musculus
Source: miEAA, miRWalk GO mature

microRNAs (14):
mmu-let-7b-5p mmu-miR-125b-5p mmu-miR-146a-5p mmu-miR-155-5p mmu-miR-15a-5p mmu-miR-17-5p mmu-miR-181a-5p mmu-miR-298-5p mmu-miR-301b-3p mmu-miR-30e-5p mmu-miR-34b-5p mmu-miR-351-5p mmu-miR-425-5p mmu-mir-483
